Organism: Xenopus laevis
Source: Gene Ontology annotations
Aspect: biological process
Evidence codes: ISS sequence or structural similarity

Genes annotated directly (1):
- btg1.S (B-cell translocation gene 1, anti-proliferative S homeolog): acts upstream of or within, ISS

GO term: positive regulation of endothelial cell differentiation
Any process that activates or increases the frequency, rate or extent of endothelial cell differentiation.
Identifier: GO:0045603
Synonyms: up regulation of endothelial cell differentiation; up-regulation of endothelial cell differentiation; upregulation of endothelial cell differentiation
Parent terms: is a positive regulation of epithelial cell differentiation; is a regulation of endothelial cell differentiation
Regulates: positively regulates endothelial cell differentiation
